KDR (Homo sapiens): relations recorded in curated interaction databases

KDR interacts with AAR2 (IntAct/BioGRID) [PMID 26496610]; ABCE1 (IntAct/BioGRID) [PMID 35384245]; ACIN1 (IntAct/BioGRID) [PMID 35384245]; ACP1 (BioGRID/HPRD) [PMID 10608891]; AHNAK2 (IntAct/BioGRID) [PMID 35384245]; AIMP2 (IntAct/BioGRID) [PMID 21900206]; ANOS1 (IntAct) [PMID 31932617]; ANTXR1 (IntAct) [PMID 18931684]; ANXA5 (BioGRID/HPRD) [PMID 10329451]; APP (BioGRID) [PMID 19818105]; ATP5F1A (IntAct/BioGRID) [PMID 30021884]; ATP7A (BioGRID) [PMID 34035268]; ATR (HPRD) [PMID 10749680]; BAZ1A (IntAct/BioGRID) [PMID 35384245]; BAZ1B (IntAct/BioGRID) [PMID 35384245]; BAZ2A (IntAct/BioGRID) [PMID 35384245]; BMX (HPRD) [PMID 14532277]; BTRC (BioGRID) [PMID 21402774, 22711876]; CALM1 (BioGRID) [PMID 35384245]; CALM2 (IntAct/BioGRID) [PMID 35384245]; CALM3 (BioGRID) [PMID 35384245]; CAV1 (BioGRID/HPRD) [PMID 12529448, 23262137]; CBL (BioGRID/HPRD) [PMID 12649282, 17372230, 20011623]; CBX5 (IntAct/BioGRID) [PMID 35384245]; CCDC88A (BioGRID) [PMID 25187647].
KDR interacts with CDH5 (IntAct/BioGRID/HPRD) [PMID 10428027, 11950700, 18662404, 25657827]; CHD5 (IntAct/BioGRID) [PMID 35384245]; CNBP (IntAct/BioGRID) [PMID 35384245]; CNP (IntAct/BioGRID) [PMID 35384245]; COL18A1 (BioGRID/HPRD) [PMID 12029087]; CRK (IntAct/BioGRID/HPRD) [PMID 15051508, 23397142]; CRYZ (IntAct/BioGRID) [PMID 35384245]; CSF2RB (BioGRID/HPRD) [PMID 16007196]; CSNK1D (BioGRID) [PMID 22711876]; CTNNB1 (HPRD) [PMID 12920240]; CUL1 (BioGRID) [PMID 22711876]; DDX27 (IntAct/BioGRID) [PMID 35384245]; DDX54 (IntAct/BioGRID) [PMID 35384245]; DNM2 (BioGRID/HPRD) [PMID 16049137]; DUSP19 (IntAct/BioGRID) [PMID 28065597]; EEA1 (IntAct) [PMID 23799140]; EIF2S2 (IntAct/BioGRID) [PMID 35384245]; EMD (IntAct/BioGRID) [PMID 35384245]; EPN1 (BioGRID) [PMID 23187125]; FBXO25 (BioGRID) [PMID 23940030]; FBXW11 (IntAct/BioGRID) [PMID 21900206, 22711876]; FLT1 (BioGRID/HPRD) [PMID 10865839, 12796773, 25387128]; FLT4 (IntAct/HPRD) [PMID 15474514, 16530705, 20224550, 21130043]; FRS2 (HPRD) [PMID 12154000]; FYN (IntAct/HPRD) [PMID 7929439, 16966330].
KDR interacts with GABARAP (BioGRID) [PMID 24686084]; GATC (IntAct/BioGRID) [PMID 26496610]; GCC2 (IntAct/BioGRID) [PMID 35384245]; GNA11 (HPRD) [PMID 12670961]; GNAQ (HPRD) [PMID 12670961]; GRB10 (BioGRID/HPRD) [PMID 11494124]; GRB2 (IntAct/BioGRID/HPRD) [PMID 10319320, 16966330]; GREM1 (IntAct) [PMID 20660291]; HOXA9 (IntAct) [PMID 31585087]; HSD17B10 (IntAct) [PMID 31585087]; HSP90AA1 (BioGRID/HPRD) [PMID 12820653, 15247219]; HSPA1A (BioGRID) [PMID 35384245]; HSPA1B (BioGRID) [PMID 35384245]; HSPA7 (BioGRID) [PMID 35384245]; HSPD1 (IntAct/BioGRID) [PMID 30021884]; HSPG2 (IntAct) [PMID 21596751, 23374253]; HTRA4 (IntAct) [PMID 30601675]; ILKAP (IntAct/BioGRID) [PMID 28065597]; IPO11 (IntAct/BioGRID) [PMID 35384245]; IQGAP1 (BioGRID/HPRD) [PMID 15217908, 19050761]; ITGA2 (IntAct) [PMID 21596751]; ITGA5 (BioGRID) [PMID 12114318]; ITGB1 (IntAct/BioGRID) [PMID 12114318, 18931684]; ITGB3 (BioGRID/HPRD) [PMID 10022831, 25644401]; KIF2A (IntAct) [PMID 31585087].
KDR interacts with KPNA4 (IntAct/BioGRID) [PMID 35044719]; LGALS1 (IntAct) [PMID 24529377]; LRP8 (IntAct) [PMID 30139844]; MACROH2A1 (IntAct/BioGRID) [PMID 35384245]; MAPK1 (BioGRID) [PMID 20190562]; MARK2 (IntAct) [PMID 31585087]; MDC1 (IntAct/BioGRID) [PMID 35384245]; MDN1 (IntAct/BioGRID) [PMID 35384245]; MET (IntAct) [PMID 22789536]; MRPS26 (IntAct/BioGRID) [PMID 35384245]; MRPS5 (IntAct/BioGRID) [PMID 35384245]; MSI2 (IntAct/BioGRID) [PMID 35384245]; MYC (IntAct) [PMID 35044719]; MYO1C (BioGRID) [PMID 23262137]; NAT10 (IntAct/BioGRID) [PMID 35384245]; NAXD (IntAct/BioGRID) [PMID 26496610]; NCK1 (IntAct/BioGRID/HPRD) [PMID 9405464, 12214271, 16966330]; NCOA4 (IntAct/BioGRID) [PMID 26496610]; NCOR2 (IntAct) [PMID 35044719]; NIFK (IntAct/BioGRID) [PMID 35384245]; NPM1 (BioGRID) [PMID 23402259]; NRP1 (IntAct/BioGRID/HPRD) [PMID 11333271, 11886873, 11948691, 16763549, 17222790, 19857463 and 1 more]; NSUN2 (IntAct/BioGRID) [PMID 35384245]; NUP155 (IntAct/BioGRID) [PMID 35384245]; NUP205 (IntAct/BioGRID) [PMID 35384245].
KDR interacts with NUP93 (IntAct/BioGRID) [PMID 35384245]; P2RY2 (HPRD) [PMID 15175347]; PALLD (IntAct/BioGRID) [PMID 26496610]; PDCD6 (IntAct) [PMID 21893193]; PDCL3 (BioGRID) [PMID 23792958]; PDGFRB (IntAct/DIP) [PMID 18997771]; PHF6 (IntAct/BioGRID) [PMID 35384245]; PKM (IntAct) [PMID 24606918]; PLCG1 (BIND/IntAct/BioGRID/HPRD) [PMID 9398617, 10672011, 12598525]; PLCG2 (HPRD) [PMID 9398617]; PLXNA1 (BioGRID) [PMID 14977921]; PLXND1 (BioGRID) [PMID 26037503]; POGZ (IntAct/BioGRID) [PMID 35384245]; POLR2C (IntAct/BioGRID) [PMID 35384245]; PPM1A (IntAct/BioGRID) [PMID 28065597]; PPM1B (IntAct/BioGRID) [PMID 28065597]; PRKDC (IntAct/BioGRID) [PMID 35384245]; PTPN11 (IntAct/BioGRID/HPRD) [PMID 9405464, 16339483, 28065597]; PTPN12 (IntAct/BioGRID) [PMID 28065597]; PTPN6 (IntAct/BioGRID/HPRD) [PMID 9405464, 12887919, 18377662, 28065597, 28183800]; PTPRJ (IntAct) [PMID 18936167]; PTPRR (IntAct/BioGRID) [PMID 28065597]; PWP1 (IntAct/BioGRID) [PMID 35384245]; RAB5A (BioGRID) [PMID 23393387]; RALGDS (IntAct) [PMID 23175184].
KDR interacts with RALY (IntAct/BioGRID) [PMID 35384245]; RARA (BioGRID) [PMID 23402259]; RASA1 (BioGRID/HPRD) [PMID 10319320]; RBM14 (IntAct/BioGRID) [PMID 35384245]; RBM15 (IntAct/BioGRID) [PMID 35384245]; RPL19 (IntAct) [PMID 31585087]; RPL23A (IntAct) [PMID 31585087]; RPL24 (IntAct) [PMID 31585087]; RPL36 (IntAct) [PMID 31585087]; RPS13 (IntAct) [PMID 31585087]; RPS15 (IntAct) [PMID 31585087]; RPS18 (IntAct) [PMID 31585087]; RPS24 (IntAct) [PMID 31585087]; RPS25 (IntAct) [PMID 31585087]; RPS26 (IntAct) [PMID 31585087]; RPS3A (IntAct) [PMID 31585087]; RPS6 (IntAct) [PMID 31585087]; RPS7 (IntAct) [PMID 31585087]; SCUBE2 (BioGRID) [PMID 27834687]; SEC63 (IntAct/BioGRID) [PMID 35384245]; SERPINF1 (BioGRID) [PMID 16901919]; SH2D2A (BIND/BioGRID/HPRD) [PMID 10692392, 15962004, 22689825]; SHB (IntAct/BioGRID/HPRD) [PMID 15026417]; SHC1 (IntAct/BioGRID/HPRD) [PMID 10319320, 10749680, 11950700, 12214271]; SHC2 (BIND/BioGRID/HPRD) [PMID 9790910, 10749680, 12214271].
KDR interacts with SMARCA1 (IntAct/BioGRID) [PMID 35384245]; SMARCA5 (IntAct/BioGRID) [PMID 35384245]; SON (IntAct/BioGRID) [PMID 35384245]; SPEN (IntAct/BioGRID) [PMID 35384245]; SQSTM1 (BioGRID) [PMID 34035268]; SRC (IntAct/BioGRID/HPRD) [PMID 10455194, 12509223, 18194650, 18377662, 18662404, 19050761 and 1 more]; STAT1 (HPRD) [PMID 10961983]; STYX (IntAct/BioGRID) [PMID 28065597]; SUPT16H (IntAct/BioGRID) [PMID 35384245]; SYNGAP1 (HPRD) [PMID 9405464]; TIMP3 (HPRD) [PMID 12652295]; TNFRSF25 (BioGRID) [PMID 28183800]; TOP2A (IntAct/BioGRID) [PMID 35384245]; TRA2A (IntAct/BioGRID) [PMID 35384245]; TUT7 (IntAct/BioGRID) [PMID 26496610]; TXNIP (BioGRID) [PMID 23393387]; UBC (BioGRID) [PMID 23792958]; UBE2N (IntAct/BioGRID) [PMID 35384245]; USP14 (BioGRID) [PMID 32908134]; USP7 (BioGRID) [PMID 36243803]; VCL (BioGRID) [PMID 12820653]; VEGFA (BIND/IntAct/DIP/BioGRID/HPRD) [PMID 1417831, 8621427, 8631822, 9556609, 11333271, 12716911 and 18 more]; VEGFC (BIND/IntAct/DIP/BioGRID/HPRD) [PMID 11332691, 12810700, 18593464, 20145116]; VEGFD (DIP/BioGRID/HPRD) [PMID 9435229]; YES1 (HPRD) [PMID 7929439].
KDR interacts with YWHAG (IntAct/BioGRID) [PMID 26496610]; ZC3H11A (IntAct/BioGRID) [PMID 35384245]; ZFP3 (IntAct/BioGRID) [PMID 35384245]; ZMYM4 (IntAct/BioGRID) [PMID 35384245]; ZNF217 (IntAct) [PMID 31585087]; ZNF397 (IntAct/BioGRID) [PMID 35384245]; ZSCAN21 (BioGRID) [PMID 26496610].
KDR is in a complex with CDH5 (CORUM) [PMID 18662404, 25800053]; CTNNB1 (CORUM) [PMID 18662404]; FLT4 (CORUM) [PMID 25800053]; MAPK1 (CORUM) [PMID 20501673]; MAPK3 (CORUM) [PMID 20501673]; PRKCA (CORUM) [PMID 20501673]; S1PR1 (CORUM) [PMID 20501673]; S1PR2 (CORUM) [PMID 20501673]; S1PR3 (CORUM) [PMID 20501673]; S1PR5 (CORUM) [PMID 20501673]; TJP1 (CORUM) [PMID 18662404].